Organism: Arabidopsis thaliana
Source: Plant Cistrome DAP-seq (O'Malley et al. 2016)
Assay: DAP-seq on native, methylated leaf genomic DNA
Peaks: 585
Target rule: peak summit from 1,000 bp upstream to 200 bp downstream of the gene start

Genes with a peak near their start (180):
CYL1, PTP1, AT1G71850, AT3G49320, AT4G18110, HDR, AT1G20210, AT2G41473, CIL, AT5G37570, AT5G27340, AT1G77350, LYM3, PRMT1A, AT2G48160, SQE6, AT1G72350, AT1G79950, RSH3, PMH1, RIP1, PDIL2-3, AT1G74580, CRU3, CRT1b,
NG1, AT3G18840, AGL105, AT3G49330, AT5G22840, GRP4, AGP5, HSP60, AT1G30670, EMB140, EMB2745, AT4G38150, AT1G16489, AT4G39745, NAC103, AT3G13150, COX15, AT3G18600, AT1G26750, AT5G51220, AT4G02040, FLA14, AT1G62010, AT1G04900, AT1G15870,
AT3G47080, AT1G05720, MTHSC70-2, AT4G12290, AT3G19440, NRPB10, AT5G27330, AT3G15356, AT1G77340, AT1G03540, PME31, ATRPAC42, AT2G26160, AT1G15600, AT4G12600, AT5G43490, EMB3108, AT1G06710, AT5G57820, NAF1, NRP2, AT3G07030, TIM23-3, pde194, AT3G44740,
emb1379, AT1G61990, VIM1, AT4G26800, AT2G04810, FAP3, EMB1025, CB5LP, AT1G58390, AT5G28820, YAO, emb1381, RBL, AT4G05553, AT4G27340, NOA1, AT1G26540, AT1G67120, AT4G26795, AT5G08050, AT1G16480, GDPD6, EMF2, ATSTE14B, AT4G12590,
PHB4, AT3G07290, AT3G63390, AT2G44030, MEE22, PUR4, BETA-VPE, AT1G11710, AT2G08986, AGL33, AT1G30240, HSP60-3A, AT1G75210, AT4G11745, AT3G16600, AT1G23100, AT2G29260, AT1G77620, AT5G10340, AT2G33220, NRP1, NOV, AT2G04850, ATSMC2, SLO1,
Cpn60beta3, AT1G29660, AT1G40390, emb2746, AT4G37295, AT1G18850, CAX9, AT1G40083, EMB2788, AT4G04940, MYB106, AT3G54085, AT3G57000, pde191, AT3G26340, HDA3, EMB3120, MTSSB, LSM6B, AHL18, AT3G19615, AT5G22340, AT4G34360, AT2G19680, AT3G41761,
AT4G25730, DDB1A, ABO1, AT1G72430, AT1G32580, AT3G06280, AT4G12240, AT1G57690, AT1G15480, PHB1, AT3G41762, FDM4, AT5G30495, AT2G42650, HSP60-2, AT3G41979, AT3G28270, AT3G41768, HCC2, AT2G33847, TOC64-V, AT5G46710, AT2G04800, AT2G01023, ABO6,
AT3G14910, AT2G21440, AT2G01010, AT5G39590, ATRBP45C

Regulon: TRP2 binding targets
Family: MYBrelated
GEO sample: GSM1925533
